Cell type: Exc L3-5 RORB TNNT2, allen brain
Species: Homo sapiens
Database: Human Reference Atlas ASCT+B tables
Located in: Primary motor cortex
Organ: allen brain
References: Bakken, Trygve E et al. 2021. “Comparative Cellular Analysis of Motor Cortex in Human, Marmoset and Mouse.” Nature 598 (7879): 111–19. https://doi.org/10.1038/s41586-021-03465-8.; https://doi.org/10.1038/s41586-021-03465-8

Gene markers (3):
LOC100507562 LOC105376081 FSHR
